microRNA set: SNARE complex assembly (GO:0035493)
Species: Homo sapiens
Database: miEAA, GO Annotations indirect mature

microRNAs (146):
hsa-let-7b-5p, hsa-let-7e-5p, hsa-miR-1200, hsa-miR-1236-3p, hsa-miR-124-3p, hsa-miR-1255b-2-3p, hsa-miR-1266-3p, hsa-miR-1277-5p, hsa-miR-1286, hsa-miR-1299, hsa-miR-130b-3p, hsa-miR-130b-5p, hsa-miR-147a, hsa-miR-152-5p, hsa-miR-153-3p, hsa-miR-155-5p, hsa-miR-15b-5p, hsa-miR-16-5p, hsa-miR-182-3p, hsa-miR-183-5p, hsa-miR-190a-3p, hsa-miR-192-5p, hsa-miR-193b-3p, hsa-miR-19a-3p, hsa-miR-19b-3p,
hsa-miR-202-3p, hsa-miR-203a-3p, hsa-miR-203a-5p, hsa-miR-205-5p, hsa-miR-206, hsa-miR-20b-3p, hsa-miR-210-3p, hsa-miR-215-5p, hsa-miR-223-5p, hsa-miR-25-3p, hsa-miR-2682-3p, hsa-miR-296-5p, hsa-miR-29a-5p, hsa-miR-301a-3p, hsa-miR-302a-3p, hsa-miR-302b-3p, hsa-miR-302c-3p, hsa-miR-302d-3p, hsa-miR-302e, hsa-miR-30a-5p, hsa-miR-3125, hsa-miR-3137, hsa-miR-32-5p, hsa-miR-3202, hsa-miR-33a-5p,
hsa-miR-34a-5p, hsa-miR-34b-3p, hsa-miR-34c-5p, hsa-miR-365a-3p, hsa-miR-365b-3p, hsa-miR-3677-3p, hsa-miR-372-3p, hsa-miR-373-3p, hsa-miR-378a-3p, hsa-miR-378a-5p, hsa-miR-381-5p, hsa-miR-382-5p, hsa-miR-3910, hsa-miR-3916, hsa-miR-3920, hsa-miR-3929, hsa-miR-3978, hsa-miR-4314, hsa-miR-4428, hsa-miR-4455, hsa-miR-4478, hsa-miR-449b-3p, hsa-miR-4524b-3p, hsa-miR-4533, hsa-miR-4539,
hsa-miR-455-3p, hsa-miR-4643, hsa-miR-466, hsa-miR-4662a-3p, hsa-miR-4663, hsa-miR-4671-5p, hsa-miR-4678, hsa-miR-4691-3p, hsa-miR-4722-5p, hsa-miR-4732-5p, hsa-miR-4753-3p, hsa-miR-4757-5p, hsa-miR-4766-5p, hsa-miR-4768-5p, hsa-miR-4782-5p, hsa-miR-4789-3p, hsa-miR-4789-5p, hsa-miR-495-5p, hsa-miR-5010-3p, hsa-miR-5011-5p, hsa-miR-5093, hsa-miR-516b-5p, hsa-miR-519a-3p, hsa-miR-519b-3p, hsa-miR-519c-3p,
hsa-miR-520a-3p, hsa-miR-520b-3p, hsa-miR-520c-3p, hsa-miR-520d-3p, hsa-miR-520e-3p, hsa-miR-544a, hsa-miR-548b-3p, hsa-miR-569, hsa-miR-5692a, hsa-miR-5700, hsa-miR-5706, hsa-miR-574-5p, hsa-miR-597-3p, hsa-miR-605-3p, hsa-miR-6128, hsa-miR-615-3p, hsa-miR-6744-3p, hsa-miR-6776-5p, hsa-miR-6781-3p, hsa-miR-6809-3p, hsa-miR-6817-3p, hsa-miR-6818-5p, hsa-miR-6819-3p, hsa-miR-6832-5p, hsa-miR-6833-3p,
hsa-miR-6840-3p, hsa-miR-6859-5p, hsa-miR-6861-5p, hsa-miR-6867-5p, hsa-miR-6873-3p, hsa-miR-6877-3p, hsa-miR-6878-3p, hsa-miR-7-5p, hsa-miR-7110-3p, hsa-miR-7152-5p, hsa-miR-7156-3p, hsa-miR-7977, hsa-miR-8068, hsa-miR-873-5p, hsa-miR-874-5p, hsa-miR-875-3p, hsa-miR-877-3p, hsa-miR-877-5p, hsa-miR-92a-3p, hsa-miR-92b-3p, hsa-miR-98-5p
